microRNA set: NONMMUG014647
Species: Mus musculus
Database: miEAA, NPInter mature

microRNAs (6):
- mmu-miR-370-3p
- mmu-miR-138-5p
- mmu-miR-7239-3p
- mmu-miR-532-5p
- mmu-miR-346-5p
- mmu-miR-760-3p
